Organism: Mus musculus
Source: miEAA, miRTarBase mature

microRNAs (16):
- mmu-miR-151-5p
- mmu-miR-1927
- mmu-miR-1933-3p
- mmu-miR-202-5p
- mmu-miR-21a-5p
- mmu-miR-3066-5p
- mmu-miR-338-3p
- mmu-miR-344f-3p
- mmu-miR-3473c
- mmu-miR-384-3p
- mmu-miR-434-3p
- mmu-miR-453
- mmu-miR-505-5p
- mmu-miR-590-5p
- mmu-miR-7a-5p
- mmu-miR-7b-5p

microRNA set: Moap1
